Organism: Homo sapiens
Source: miEAA, NPInter precursor

microRNAs (1):
hsa-mir-448

microRNA set: RP11-290F20.1
